Organism: Homo sapiens
Source: miEAA, GO Annotations indirect mature

microRNAs (881):
hsa-miR-2115-3p hsa-miR-106a-5p hsa-miR-4729 hsa-miR-320c hsa-miR-4731-5p hsa-miR-615-3p hsa-miR-6799-5p hsa-miR-5010-5p hsa-miR-146b-3p hsa-miR-6870-5p hsa-let-7b-5p hsa-miR-6079 hsa-miR-6511a-5p hsa-miR-455-3p hsa-miR-6847-5p hsa-miR-4772-3p hsa-miR-223-5p hsa-miR-765 hsa-miR-32-5p hsa-miR-3913-5p hsa-miR-421 hsa-miR-4789-5p hsa-miR-767-5p hsa-miR-3154 hsa-miR-488-5p
hsa-miR-4793-3p hsa-miR-371b-5p hsa-miR-4257 hsa-miR-4276 hsa-miR-6838-5p hsa-miR-7151-5p hsa-miR-3648 hsa-miR-6774-5p hsa-miR-4294 hsa-miR-301a-3p hsa-miR-4727-3p hsa-miR-548t-5p hsa-miR-150-5p hsa-miR-485-3p hsa-miR-548f-5p hsa-miR-4786-5p hsa-miR-607 hsa-miR-99b-3p hsa-miR-4499 hsa-miR-6801-5p hsa-miR-331-3p hsa-miR-6783-3p hsa-miR-4510 hsa-miR-548aw hsa-miR-1537-3p
hsa-miR-4765 hsa-miR-219a-1-3p hsa-miR-6509-3p hsa-miR-4748 hsa-miR-571 hsa-miR-4634 hsa-miR-6760-3p hsa-miR-3202 hsa-miR-650 hsa-miR-4516 hsa-miR-100-3p hsa-miR-6812-5p hsa-miR-23a-3p hsa-miR-329-5p hsa-miR-98-5p hsa-miR-6513-3p hsa-miR-186-5p hsa-miR-5186 hsa-miR-564 hsa-miR-6835-5p hsa-miR-378j hsa-miR-6771-3p hsa-miR-759 hsa-miR-7160-5p hsa-miR-935
hsa-miR-520f-3p hsa-miR-6785-3p hsa-miR-628-3p hsa-miR-1265 hsa-miR-7111-5p hsa-miR-1825 hsa-miR-7977 hsa-miR-3685 hsa-miR-24-3p hsa-miR-516b-5p hsa-miR-3187-3p hsa-miR-1587 hsa-miR-2277-3p hsa-miR-527 hsa-miR-4485-5p hsa-miR-1277-5p hsa-miR-501-3p hsa-miR-518a-5p hsa-miR-4719 hsa-miR-6884-5p hsa-miR-635 hsa-miR-1207-5p hsa-miR-324-3p hsa-miR-192-5p hsa-miR-373-5p
hsa-miR-3675-3p hsa-miR-10a-5p hsa-miR-6856-3p hsa-miR-4517 hsa-miR-6795-5p hsa-miR-3978 hsa-miR-1-3p hsa-miR-6873-3p hsa-miR-3163 hsa-miR-6833-3p hsa-miR-106a-3p hsa-miR-4531 hsa-miR-548t-3p hsa-miR-196a-3p hsa-miR-4784 hsa-miR-4464 hsa-miR-216a-5p hsa-miR-1253 hsa-miR-4721 hsa-miR-580-3p hsa-miR-6730-5p hsa-miR-1185-2-3p hsa-miR-651-3p hsa-miR-6876-3p hsa-miR-873-3p
hsa-miR-4761-3p hsa-miR-6796-3p hsa-miR-181a-5p hsa-miR-3122 hsa-miR-30e-5p hsa-miR-202-3p hsa-miR-7853-5p hsa-miR-3612 hsa-miR-6825-5p hsa-miR-181c-5p hsa-miR-6858-5p hsa-miR-7110-5p hsa-miR-6501-3p hsa-miR-339-5p hsa-miR-486-3p hsa-miR-3125 hsa-miR-7106-5p hsa-miR-6884-3p hsa-miR-485-5p hsa-miR-5696 hsa-miR-17-3p hsa-miR-3160-3p hsa-miR-3190-3p hsa-miR-7978 hsa-miR-4776-5p
hsa-miR-5572 hsa-miR-548ah-3p hsa-miR-548s hsa-miR-1248 hsa-miR-10b-5p hsa-miR-4799-5p hsa-miR-3689c hsa-miR-200c-3p hsa-miR-4301 hsa-miR-423-5p hsa-miR-548e-5p hsa-miR-4435 hsa-miR-548f-3p hsa-miR-3149 hsa-miR-6733-5p hsa-miR-30a-5p hsa-miR-137-3p hsa-miR-4421 hsa-miR-8083 hsa-miR-196a-5p hsa-miR-185-5p hsa-miR-205-3p hsa-miR-1306-5p hsa-miR-4482-3p hsa-miR-548ap-3p
hsa-miR-6837-5p hsa-miR-6732-3p hsa-miR-371a-5p hsa-miR-4472 hsa-miR-6878-5p hsa-miR-6505-5p hsa-miR-4723-5p hsa-miR-652-3p hsa-miR-6736-3p hsa-let-7a-5p hsa-miR-603 hsa-miR-4662a-3p hsa-miR-583 hsa-miR-4432 hsa-miR-520a-3p hsa-miR-3617-5p hsa-miR-1307-3p hsa-miR-548z hsa-miR-342-3p hsa-miR-4325 hsa-miR-4644 hsa-miR-6738-3p hsa-miR-3934-5p hsa-miR-640 hsa-miR-15b-5p
hsa-miR-4641 hsa-miR-486-5p hsa-miR-761 hsa-miR-103a-3p hsa-miR-214-3p hsa-miR-129-5p hsa-miR-1236-3p hsa-miR-1233-5p hsa-miR-4672 hsa-miR-29c-3p hsa-miR-1228-3p hsa-miR-130b-5p hsa-miR-4291 hsa-miR-4476 hsa-miR-3185 hsa-miR-3925-3p hsa-miR-3162-5p hsa-miR-30c-2-3p hsa-miR-1827 hsa-miR-29b-3p hsa-miR-4477b hsa-miR-6768-5p hsa-miR-548ac hsa-miR-27a-5p hsa-miR-431-5p
hsa-miR-195-5p hsa-miR-4316 hsa-miR-5196-5p hsa-miR-6803-5p hsa-miR-4797-5p hsa-miR-6788-5p hsa-miR-4684-5p hsa-miR-4458 hsa-miR-4487 hsa-miR-512-3p hsa-miR-526b-3p hsa-miR-6088 hsa-miR-6779-3p hsa-miR-6875-5p hsa-miR-365a-3p hsa-miR-4535 hsa-miR-1245a hsa-miR-23b-3p hsa-miR-125b-5p hsa-miR-548aa hsa-miR-4293 hsa-miR-3663-3p hsa-miR-9-5p hsa-miR-6127 hsa-miR-4779
hsa-miR-4689 hsa-miR-6858-3p hsa-miR-4769-3p hsa-miR-3689a-3p hsa-miR-6859-5p hsa-miR-5187-3p hsa-miR-4683 hsa-miR-3977 hsa-miR-6129 hsa-miR-520h hsa-miR-373-3p hsa-miR-4763-3p hsa-miR-548az-5p hsa-miR-7151-3p hsa-miR-26b-5p hsa-miR-6832-5p hsa-let-7i-5p hsa-miR-155-3p hsa-miR-8079 hsa-miR-6720-5p hsa-miR-4295 hsa-miR-877-3p hsa-miR-4664-5p hsa-miR-6510-5p hsa-miR-3689b-3p
hsa-miR-6747-5p hsa-miR-6743-5p hsa-miR-4303 hsa-miR-320e hsa-miR-548b-3p hsa-miR-3617-3p hsa-miR-4651 hsa-miR-4447 hsa-miR-16-5p hsa-miR-4685-5p hsa-miR-383-3p hsa-miR-6773-3p hsa-miR-1343-3p hsa-miR-3672 hsa-miR-6794-3p hsa-miR-877-5p hsa-miR-372-3p hsa-miR-711 hsa-miR-8064 hsa-miR-92a-2-5p hsa-miR-329-3p hsa-miR-641 hsa-miR-6809-3p hsa-miR-193b-3p hsa-miR-484
hsa-miR-7156-3p hsa-miR-6864-3p hsa-miR-764 hsa-miR-196b-5p hsa-miR-744-5p hsa-miR-1321 hsa-miR-1295a hsa-miR-519c-3p hsa-miR-519a-3p hsa-miR-2355-5p hsa-miR-6845-3p hsa-miR-188-3p hsa-miR-7703 hsa-miR-924 hsa-miR-4446-5p hsa-miR-762 hsa-miR-361-3p hsa-miR-548g-5p hsa-miR-507 hsa-miR-6499-3p hsa-miR-210-3p hsa-miR-582-3p hsa-miR-218-5p hsa-miR-548am-3p hsa-miR-3658
hsa-miR-20b-5p hsa-miR-3916 hsa-miR-543 hsa-miR-4679 hsa-miR-3065-3p hsa-miR-4451 hsa-miR-330-3p hsa-miR-515-5p hsa-miR-3609 hsa-miR-4716-5p hsa-miR-3158-5p hsa-miR-152-5p hsa-miR-342-5p hsa-miR-6855-5p hsa-miR-148b-3p hsa-miR-4478 hsa-miR-548o-3p hsa-miR-181b-5p hsa-miR-4638-5p hsa-miR-6507-3p hsa-miR-377-5p hsa-miR-142-3p hsa-miR-6813-5p hsa-miR-504-3p hsa-miR-6770-5p
hsa-miR-8059 hsa-miR-6737-3p hsa-miR-4774-3p hsa-miR-7-5p hsa-miR-4680-3p hsa-miR-3927-3p hsa-miR-1233-3p hsa-miR-4253 hsa-miR-155-5p hsa-miR-6516-5p hsa-miR-5692a hsa-miR-4677-3p hsa-miR-3139 hsa-miR-6811-3p hsa-miR-8055 hsa-miR-324-5p hsa-miR-5703 hsa-miR-7515 hsa-miR-490-5p hsa-miR-3620-5p hsa-miR-769-5p hsa-miR-548ae-3p hsa-miR-548d-3p hsa-miR-6883-5p hsa-miR-6128
hsa-miR-3929 hsa-miR-626 hsa-miR-5694 hsa-miR-548a-3p hsa-miR-557 hsa-miR-1287-5p hsa-miR-548as-3p hsa-miR-6779-5p hsa-miR-1268a hsa-miR-301b-3p hsa-miR-6124 hsa-miR-190a-3p hsa-miR-6839-5p hsa-miR-6880-5p hsa-miR-200b-3p hsa-miR-6829-3p hsa-miR-3689d hsa-miR-548au-3p hsa-miR-633 hsa-miR-197-3p hsa-miR-5011-5p hsa-miR-101-3p hsa-miR-1286 hsa-miR-6780b-5p hsa-miR-25-3p
hsa-miR-3911 hsa-miR-8077 hsa-miR-4649-3p hsa-miR-100-5p hsa-miR-4468 hsa-miR-675-5p hsa-miR-186-3p hsa-miR-4524b-3p hsa-miR-3613-3p hsa-miR-500a-5p hsa-miR-124-3p hsa-miR-30d-3p hsa-miR-3166 hsa-miR-1225-3p hsa-miR-4507 hsa-miR-6726-3p hsa-miR-184 hsa-miR-1303 hsa-miR-4665-3p hsa-miR-2392 hsa-miR-6515-5p hsa-miR-6751-5p hsa-miR-1295b-3p hsa-miR-4639-3p hsa-miR-4768-3p
hsa-miR-4443 hsa-miR-7107-5p hsa-miR-1304-3p hsa-miR-6893-5p hsa-miR-149-3p hsa-miR-1292-3p hsa-miR-4473 hsa-miR-17-5p hsa-miR-6821-5p hsa-miR-9500 hsa-miR-6834-5p hsa-miR-3620-3p hsa-miR-377-3p hsa-miR-1299 hsa-miR-548h-3p hsa-miR-2467-3p hsa-miR-199b-5p hsa-miR-630 hsa-miR-149-5p hsa-miR-183-5p hsa-miR-541-5p hsa-miR-5008-3p hsa-miR-125a-5p hsa-miR-4430 hsa-miR-96-5p
hsa-miR-6893-3p hsa-miR-3161 hsa-miR-6819-5p hsa-miR-1236-5p hsa-miR-6807-5p hsa-miR-605-3p hsa-miR-6817-5p hsa-miR-3156-3p hsa-miR-6822-5p hsa-miR-646 hsa-miR-423-3p hsa-miR-940 hsa-miR-4427 hsa-miR-6823-3p hsa-miR-548c-3p hsa-miR-6849-3p hsa-miR-30b-3p hsa-miR-4802-3p hsa-miR-3670 hsa-miR-5698 hsa-miR-3159 hsa-miR-548x-5p hsa-miR-4796-3p hsa-miR-6818-3p hsa-miR-4632-3p
hsa-miR-4722-5p hsa-miR-4311 hsa-miR-6873-5p hsa-miR-3188 hsa-miR-593-3p hsa-miR-222-3p hsa-miR-3619-5p hsa-miR-1180-3p hsa-miR-3170 hsa-miR-3135b hsa-miR-519e-5p hsa-miR-7157-3p hsa-miR-4425 hsa-miR-4770 hsa-miR-6791-3p hsa-miR-4537 hsa-miR-4782-5p hsa-miR-505-5p hsa-miR-4267 hsa-miR-5684 hsa-miR-223-3p hsa-miR-766-3p hsa-miR-141-3p hsa-miR-30c-1-3p hsa-miR-508-5p
hsa-miR-7847-3p hsa-miR-548az-3p hsa-miR-28-5p hsa-miR-5092 hsa-miR-4306 hsa-miR-6737-5p hsa-miR-6805-3p hsa-miR-1305 hsa-miR-148a-5p hsa-miR-3179 hsa-miR-659-5p hsa-miR-3148 hsa-miR-6839-3p hsa-miR-6734-3p hsa-miR-432-5p hsa-miR-3123 hsa-miR-6847-3p hsa-miR-6821-3p hsa-miR-4475 hsa-miR-3622b-5p hsa-miR-4433b-3p hsa-miR-576-5p hsa-miR-216b-5p hsa-miR-6739-5p hsa-miR-548ah-5p
hsa-miR-3135a hsa-miR-107 hsa-miR-20a-3p hsa-miR-4453 hsa-miR-375-3p hsa-miR-6758-5p hsa-miR-6504-3p hsa-miR-5706 hsa-miR-4773 hsa-miR-6882-5p hsa-miR-8485 hsa-miR-548p hsa-miR-6718-5p hsa-miR-4783-5p hsa-miR-520c-3p hsa-miR-548bb-3p hsa-miR-4701-5p hsa-miR-6130 hsa-miR-29a-3p hsa-miR-519d-5p hsa-miR-302d-3p hsa-miR-140-3p hsa-miR-545-3p hsa-miR-6851-5p hsa-miR-1323
hsa-miR-6752-5p hsa-miR-199a-5p hsa-miR-5193 hsa-miR-4732-5p hsa-miR-340-3p hsa-miR-625-5p hsa-miR-143-3p hsa-miR-627-3p hsa-miR-7854-3p hsa-miR-6892-5p hsa-miR-6165 hsa-miR-92a-1-5p hsa-miR-539-3p hsa-miR-548n hsa-miR-3926 hsa-miR-3975 hsa-miR-6879-3p hsa-miR-2682-3p hsa-miR-3934-3p hsa-miR-518c-5p hsa-miR-6133 hsa-miR-1294 hsa-miR-6842-5p hsa-miR-6895-3p hsa-miR-608
hsa-miR-1273h-5p hsa-miR-6512-3p hsa-miR-6760-5p hsa-miR-6731-5p hsa-miR-19b-3p hsa-miR-6741-3p hsa-miR-3923 hsa-miR-1234-3p hsa-miR-4756-5p hsa-miR-4498 hsa-miR-3671 hsa-miR-4728-5p hsa-miR-708-5p hsa-miR-4460 hsa-miR-6833-5p hsa-miR-548aj-5p hsa-miR-203b-5p hsa-miR-1260b hsa-miR-4758-3p hsa-miR-2276-3p hsa-miR-548ar-3p hsa-miR-766-5p hsa-miR-6778-5p hsa-miR-296-3p hsa-miR-6722-3p
hsa-miR-6790-3p hsa-miR-4635 hsa-miR-148a-3p hsa-miR-215-5p hsa-miR-665 hsa-miR-4727-5p hsa-miR-6750-5p hsa-miR-7159-3p hsa-miR-5001-3p hsa-miR-6764-5p hsa-miR-4781-3p hsa-miR-4747-5p hsa-miR-4433a-3p hsa-miR-4434 hsa-miR-143-5p hsa-miR-340-5p hsa-miR-140-5p hsa-miR-6085 hsa-miR-4500 hsa-miR-501-5p hsa-let-7f-5p hsa-miR-7155-5p hsa-miR-323b-3p hsa-miR-1276 hsa-miR-1231
hsa-miR-93-5p hsa-miR-5690 hsa-miR-31-5p hsa-miR-6831-5p hsa-miR-5189-3p hsa-miR-6840-3p hsa-miR-302c-3p hsa-miR-6514-3p hsa-miR-208b-3p hsa-miR-6793-3p hsa-miR-519d-3p hsa-miR-4263 hsa-miR-30d-5p hsa-miR-6874-3p hsa-miR-6859-3p hsa-miR-1275 hsa-miR-3120-5p hsa-miR-4708-5p hsa-miR-6086 hsa-miR-3679-3p hsa-miR-548e-3p hsa-miR-4262 hsa-miR-548ay-3p hsa-miR-19a-3p hsa-miR-6780a-5p
hsa-miR-6732-5p hsa-miR-320b hsa-miR-95-5p hsa-miR-6862-5p hsa-miR-511-3p hsa-miR-505-3p hsa-miR-4533 hsa-miR-6513-5p hsa-miR-16-2-3p hsa-miR-3941 hsa-miR-4739 hsa-miR-6887-5p hsa-miR-8063 hsa-miR-520e-3p hsa-miR-193b-5p hsa-miR-620 hsa-let-7d-5p hsa-miR-548at-3p hsa-miR-1909-3p hsa-miR-4471 hsa-miR-194-5p hsa-miR-4666a-5p hsa-miR-105-5p hsa-miR-181d-5p hsa-miR-92a-3p
hsa-miR-887-5p hsa-miR-3940-5p hsa-miR-5680 hsa-miR-99a-3p hsa-miR-1296-5p hsa-miR-8065 hsa-miR-6728-3p hsa-miR-2467-5p hsa-miR-4284 hsa-miR-3143 hsa-miR-497-5p hsa-miR-369-3p hsa-miR-367-3p hsa-miR-6866-5p hsa-miR-6827-3p hsa-miR-6778-3p hsa-miR-4803 hsa-miR-502-3p hsa-miR-302a-3p hsa-miR-146a-5p hsa-miR-135a-5p hsa-miR-4690-5p hsa-miR-1268b hsa-miR-4688 hsa-miR-6804-3p
hsa-miR-1324 hsa-miR-8060 hsa-miR-214-5p hsa-miR-6861-3p hsa-miR-4686 hsa-miR-922 hsa-miR-6857-3p hsa-miR-1468-3p hsa-miR-5001-5p hsa-miR-6889-3p hsa-miR-6808-5p hsa-miR-130b-3p hsa-miR-429 hsa-miR-4438 hsa-miR-338-5p hsa-miR-544a hsa-miR-3120-3p hsa-miR-6753-3p hsa-miR-3119 hsa-miR-4768-5p hsa-miR-128-3p hsa-miR-6134 hsa-miR-6077 hsa-miR-148b-5p hsa-miR-130a-3p
hsa-miR-500a-3p hsa-miR-6785-5p hsa-miR-548aq-3p hsa-miR-4446-3p hsa-miR-361-5p hsa-miR-3121-3p hsa-miR-526b-5p hsa-miR-6512-5p hsa-miR-3150b-3p hsa-miR-4674 hsa-miR-2114-3p hsa-miR-188-5p hsa-miR-4538 hsa-miR-6876-5p hsa-miR-4252 hsa-miR-195-3p hsa-miR-3190-5p hsa-miR-7107-3p hsa-miR-651-5p hsa-miR-3652 hsa-miR-335-5p hsa-miR-556-5p hsa-miR-6755-5p hsa-miR-370-3p hsa-miR-4670-5p
hsa-miR-133a-5p hsa-miR-2116-3p hsa-miR-4323 hsa-miR-6781-3p hsa-miR-875-3p hsa-miR-93-3p hsa-let-7c-5p hsa-miR-8084 hsa-miR-3974 hsa-miR-3127-5p hsa-miR-20a-5p hsa-miR-4525 hsa-miR-671-5p hsa-miR-4529-5p hsa-miR-30a-3p hsa-miR-6836-3p hsa-miR-488-3p hsa-miR-4694-5p hsa-miR-1910-3p hsa-miR-921 hsa-miR-372-5p hsa-miR-6828-5p hsa-miR-548aj-3p hsa-miR-760 hsa-miR-34a-5p
hsa-miR-3650 hsa-miR-3126-5p hsa-miR-371b-3p hsa-miR-4764-5p hsa-miR-3666 hsa-miR-548x-3p hsa-miR-125a-3p hsa-miR-30e-3p hsa-miR-424-5p hsa-miR-7846-3p hsa-miR-6787-3p hsa-miR-1270 hsa-miR-500b-3p hsa-miR-30c-5p hsa-miR-544b hsa-miR-4704-5p hsa-miR-15a-5p hsa-miR-586 hsa-miR-27b-3p hsa-miR-4524a-3p hsa-miR-3174 hsa-miR-224-5p hsa-miR-6856-5p hsa-miR-205-5p hsa-miR-145-5p
hsa-miR-27a-3p hsa-miR-4756-3p hsa-miR-5192 hsa-miR-4436b-5p hsa-miR-5691 hsa-miR-1249-5p hsa-miR-5007-5p hsa-miR-3714 hsa-miR-6783-5p hsa-miR-208a-3p hsa-miR-520b-3p hsa-miR-4530 hsa-miR-3153 hsa-miR-21-5p hsa-miR-520d-3p hsa-miR-5580-3p hsa-miR-4290 hsa-miR-520g-3p hsa-miR-7162-3p hsa-miR-18a-3p hsa-miR-616-5p hsa-miR-539-5p hsa-let-7g-5p hsa-miR-5699-3p hsa-miR-5693
hsa-miR-6823-5p hsa-miR-302e hsa-miR-328-3p hsa-miR-532-3p hsa-miR-4713-5p hsa-miR-4725-3p hsa-miR-4695-3p hsa-miR-1252-3p hsa-miR-588 hsa-miR-8085 hsa-miR-580-5p hsa-miR-432-3p hsa-miR-6516-3p hsa-miR-6890-3p hsa-miR-4795-5p hsa-miR-454-3p hsa-miR-548j-3p hsa-let-7e-5p hsa-miR-6882-3p hsa-miR-6507-5p hsa-miR-1908-3p hsa-miR-5681a hsa-miR-3147 hsa-miR-362-3p hsa-miR-492
hsa-miR-30b-5p hsa-miR-1226-3p hsa-miR-4492 hsa-miR-320a-3p hsa-miR-3180-5p hsa-miR-3919 hsa-miR-302b-3p hsa-miR-6758-3p hsa-miR-873-5p hsa-miR-122-5p hsa-miR-450a-1-3p hsa-miR-6797-5p hsa-miR-3194-5p hsa-miR-92b-3p hsa-miR-144-3p hsa-miR-6869-5p hsa-miR-4684-3p hsa-miR-5190 hsa-miR-4665-5p hsa-miR-519b-3p hsa-miR-106b-5p hsa-miR-4251 hsa-miR-4271 hsa-miR-5695 hsa-miR-298
hsa-miR-363-3p hsa-miR-7704 hsa-miR-26a-5p hsa-miR-5195-3p hsa-miR-1915-3p hsa-miR-6841-5p

microRNA set: intercellular bridge (GO:0045171)
